# anion transport (GO:0006820)

Organism: Caenorhabditis elegans
Source: WormEnrichr library GO Biological Process AutoRIF
Set type: genes linked to the term through PubMed papers that mention both

Genes (14):
- pkc-1 (Protein kinase C;Protein kinase C-like 1B)
- pitr-1 (Phosphate transporter)
- prdx-3 (putative peroxiredoxin prdx-3)
- age-1 (Phosphatidylinositol 3-kinase age-1)
- daf-2 (Insulin-like receptor subunit beta;Protein kinase domain-containing protein;receptor protein-tyrosine kinase)
- lin-45 (Raf homolog serine/threonine-protein kinase)
- kcc-2 (K+/Cl-Cotransporter)
- bli-3 (Dual oxidase 1)
- nlg-1 (Carboxylesterase type B domain-containing protein;Neuroligin-1)
- abts-1 (Anion exchange protein)
- daf-16 (Forkhead box protein O)
- skn-1 (BZIP domain-containing protein;Protein skinhead-1)
- clh-1 (CBS domain-containing protein)
- nkcc-1 (Solute carrier family 12 member 1;Solute carrier family 12 member 9)
